GO term: gamma-glutamyl carboxylase activity
Species: Drosophila melanogaster
Database: Gene Ontology annotations
Description: Catalysis of the reaction: peptidyl-glutamate + reduced vitamin K + CO2 + O2 = peptidyl-gamma-carboxyglutamate + vitamin K epoxide.
Identifier: GO:0008488
Parent terms: is a carboxy-lyase activity
Aspect: molecular function
Evidence codes: IBA biological aspect of ancestor; IDA direct assay; IEA electronic annotation

Genes annotated directly (1):
- GC (gamma-glutamyl carboxylase): enables, IDA PMID:10748045; IDA PMID:16640725; IEA; IBA
